GO term: establishment of meiotic sister chromatid cohesion
Species: Homo sapiens
Database: Gene Ontology annotations
Description: The process in which the sister chromatids of a replicated chromosome become joined along the entire length of the chromosome during S phase during a meiotic cell cycle.
Identifier: GO:0034089
Parent terms: is a establishment of sister chromatid cohesion; part of meiotic sister chromatid cohesion
Aspect: biological process
Evidence codes: IBA biological aspect of ancestor; IMP mutant phenotype; NAS non-traceable author statement

Genes annotated directly (6):
- REC8 (REC8 meiotic cohesin complex component): involved in, NAS PMID:32409525
- RAD21 (RAD21 cohesin complex component): involved in, NAS PMID:32409525
- STAG3 (STAG3 cohesin complex component): involved in, IMP PMID:31682730; NAS PMID:32409525; IBA
- RAD21L1 (RAD21 cohesin complex component like 1): involved in, NAS PMID:32409525
- SMC3 (structural maintenance of chromosomes 3): involved in, NAS PMID:32409525
- SMC1B (structural maintenance of chromosomes 1B): involved in, NAS PMID:32409525

Complexes and other annotated entities (3):
- Nuclear meiotic cohesin complex, RAD21 variant: involved in, NAS PMID:32409525
- Nuclear meiotic cohesin complex, RAD21L1 variant: involved in, NAS PMID:32409525
- Nuclear meiotic cohesin complex, REC8 variant: involved in, NAS PMID:32409525
